cobalamin transport
Macaca mulatta, Gene Ontology annotations

The directed movement of cobalamin (vitamin B12), a water-soluble vitamin characterized by possession of a corrin nucleus containing a cobalt atom, into, out of or within a cell, or between cells, by means of some agent such as a transporter or pore.

Identifier: GO:0015889
Synonyms: vitamin B12 transport
Parent terms: is a vitamin transport; is a nitrogen compound transport
Aspect: biological process
Evidence codes: IBA biological aspect of ancestor; IEA electronic annotation

Genes annotated directly (6):
- ABCD4 (ATP binding cassette subfamily D member 4): involved in, IEA
- CBLIF (cobalamin binding intrinsic factor): involved in, IBA; IEA
- CD320 (CD320 molecule): involved in, IEA
- CUBN (cubilin): involved in, IEA
- TCN1 (transcobalamin 1): involved in, IBA; IEA
- TCN2 (transcobalamin 2): involved in, IBA; IEA
